SMAD protein complex (GO:0071141)
Homo sapiens, miEAA, GO Annotations indirect mature

microRNAs (395):
hsa-let-7a-2-3p, hsa-let-7a-3p, hsa-let-7a-5p, hsa-let-7b-3p, hsa-let-7b-5p, hsa-let-7c-3p, hsa-let-7c-5p, hsa-let-7d-5p, hsa-let-7e-5p, hsa-let-7f-1-3p, hsa-let-7f-2-3p, hsa-let-7f-5p, hsa-let-7g-3p, hsa-let-7g-5p, hsa-let-7i-5p, hsa-miR-106a-3p, hsa-miR-106a-5p, hsa-miR-106b-5p, hsa-miR-107, hsa-miR-10a-3p, hsa-miR-1185-1-3p, hsa-miR-1185-2-3p, hsa-miR-1228-3p, hsa-miR-122b-3p, hsa-miR-124-3p,
hsa-miR-1244, hsa-miR-1245b-3p, hsa-miR-1252-3p, hsa-miR-125a-5p, hsa-miR-125b-5p, hsa-miR-1260b, hsa-miR-1266-3p, hsa-miR-1267, hsa-miR-1273h-5p, hsa-miR-1277-5p, hsa-miR-128-3p, hsa-miR-1296-3p, hsa-miR-1297, hsa-miR-1304-5p, hsa-miR-130a-3p, hsa-miR-130b-3p, hsa-miR-132-3p, hsa-miR-1324, hsa-miR-135a-5p, hsa-miR-135b-5p, hsa-miR-142-3p, hsa-miR-142-5p, hsa-miR-143-3p, hsa-miR-144-3p, hsa-miR-144-5p,
hsa-miR-145-3p, hsa-miR-145-5p, hsa-miR-1468-3p, hsa-miR-146a-5p, hsa-miR-148a-3p, hsa-miR-149-3p, hsa-miR-154-5p, hsa-miR-155-5p, hsa-miR-15a-5p, hsa-miR-15b-5p, hsa-miR-16-1-3p, hsa-miR-16-5p, hsa-miR-17-3p, hsa-miR-17-5p, hsa-miR-181a-5p, hsa-miR-181b-5p, hsa-miR-181c-5p, hsa-miR-181d-5p, hsa-miR-182-5p, hsa-miR-1827, hsa-miR-183-5p, hsa-miR-185-5p, hsa-miR-186-5p, hsa-miR-188-5p, hsa-miR-18a-3p,
hsa-miR-18a-5p, hsa-miR-18b-5p, hsa-miR-190a-3p, hsa-miR-192-3p, hsa-miR-193b-3p, hsa-miR-194-5p, hsa-miR-195-5p, hsa-miR-196a-3p, hsa-miR-196a-5p, hsa-miR-196b-5p, hsa-miR-199a-5p, hsa-miR-19a-3p, hsa-miR-19a-5p, hsa-miR-19b-1-5p, hsa-miR-19b-2-5p, hsa-miR-19b-3p, hsa-miR-200a-3p, hsa-miR-200b-3p, hsa-miR-202-3p, hsa-miR-203a-3p, hsa-miR-204-5p, hsa-miR-205-5p, hsa-miR-2052, hsa-miR-206, hsa-miR-20a-5p,
hsa-miR-20b-5p, hsa-miR-21-3p, hsa-miR-2115-3p, hsa-miR-212-3p, hsa-miR-216b-5p, hsa-miR-219a-5p, hsa-miR-222-3p, hsa-miR-222-5p, hsa-miR-223-5p, hsa-miR-224-5p, hsa-miR-2276-5p, hsa-miR-23a-3p, hsa-miR-23b-3p, hsa-miR-23b-5p, hsa-miR-25-3p, hsa-miR-26a-5p, hsa-miR-26b-5p, hsa-miR-27a-3p, hsa-miR-27b-3p, hsa-miR-299-3p, hsa-miR-29b-1-5p, hsa-miR-29b-3p, hsa-miR-300, hsa-miR-301a-3p, hsa-miR-301b-3p,
hsa-miR-302a-5p, hsa-miR-30a-3p, hsa-miR-30a-5p, hsa-miR-30b-3p, hsa-miR-30b-5p, hsa-miR-30c-1-3p, hsa-miR-30c-2-3p, hsa-miR-30c-5p, hsa-miR-30d-3p, hsa-miR-30d-5p, hsa-miR-30e-3p, hsa-miR-31-5p, hsa-miR-3117-3p, hsa-miR-3133, hsa-miR-3143, hsa-miR-3191-5p, hsa-miR-3199, hsa-miR-32-5p, hsa-miR-323a-3p, hsa-miR-324-5p, hsa-miR-326, hsa-miR-329-3p, hsa-miR-329-5p, hsa-miR-330-5p, hsa-miR-335-3p,
hsa-miR-335-5p, hsa-miR-33a-5p, hsa-miR-33b-3p, hsa-miR-33b-5p, hsa-miR-34a-3p, hsa-miR-34a-5p, hsa-miR-34b-3p, hsa-miR-34c-5p, hsa-miR-3529-3p, hsa-miR-361-5p, hsa-miR-3613-3p, hsa-miR-362-3p, hsa-miR-363-3p, hsa-miR-3658, hsa-miR-3659, hsa-miR-365a-5p, hsa-miR-365b-5p, hsa-miR-3661, hsa-miR-3662, hsa-miR-3666, hsa-miR-367-3p, hsa-miR-3688-3p, hsa-miR-3689a-3p, hsa-miR-3689b-3p, hsa-miR-3689c,
hsa-miR-3692-3p, hsa-miR-370-3p, hsa-miR-371a-5p, hsa-miR-371b-5p, hsa-miR-372-5p, hsa-miR-373-5p, hsa-miR-374a-3p, hsa-miR-377-5p, hsa-miR-381-3p, hsa-miR-3929, hsa-miR-3978, hsa-miR-421, hsa-miR-424-5p, hsa-miR-425-5p, hsa-miR-4252, hsa-miR-4257, hsa-miR-4261, hsa-miR-4262, hsa-miR-4265, hsa-miR-4279, hsa-miR-4290, hsa-miR-4295, hsa-miR-4296, hsa-miR-4322, hsa-miR-4418,
hsa-miR-4445-5p, hsa-miR-4450, hsa-miR-4458, hsa-miR-4469, hsa-miR-4477a, hsa-miR-4478, hsa-miR-449a, hsa-miR-449b-5p, hsa-miR-4500, hsa-miR-4502, hsa-miR-4511, hsa-miR-452-5p, hsa-miR-4528, hsa-miR-454-3p, hsa-miR-4649-3p, hsa-miR-4666a-3p, hsa-miR-4668-3p, hsa-miR-4668-5p, hsa-miR-4720-3p, hsa-miR-4722-5p, hsa-miR-4727-3p, hsa-miR-4728-5p, hsa-miR-4736, hsa-miR-4738-3p, hsa-miR-4742-3p,
hsa-miR-4757-5p, hsa-miR-4766-3p, hsa-miR-4768-3p, hsa-miR-4775, hsa-miR-4782-3p, hsa-miR-4783-5p, hsa-miR-4789-5p, hsa-miR-4796-3p, hsa-miR-4799-5p, hsa-miR-4804-3p, hsa-miR-483-3p, hsa-miR-484, hsa-miR-485-5p, hsa-miR-486-5p, hsa-miR-490-3p, hsa-miR-490-5p, hsa-miR-491-5p, hsa-miR-493-5p, hsa-miR-495-3p, hsa-miR-495-5p, hsa-miR-497-5p, hsa-miR-5003-3p, hsa-miR-5011-5p, hsa-miR-503-3p, hsa-miR-503-5p,
hsa-miR-505-3p, hsa-miR-506-5p, hsa-miR-508-3p, hsa-miR-5089-3p, hsa-miR-509-3-5p, hsa-miR-509-5p, hsa-miR-511-3p, hsa-miR-513a-5p, hsa-miR-518c-5p, hsa-miR-519a-3p, hsa-miR-519b-3p, hsa-miR-519c-3p, hsa-miR-519d-3p, hsa-miR-526b-3p, hsa-miR-543, hsa-miR-548a-3p, hsa-miR-548a-5p, hsa-miR-548ab, hsa-miR-548ad-5p, hsa-miR-548ae-5p, hsa-miR-548ah-3p, hsa-miR-548aj-5p, hsa-miR-548ak, hsa-miR-548am-3p, hsa-miR-548am-5p,
hsa-miR-548ap-5p, hsa-miR-548aq-5p, hsa-miR-548ar-3p, hsa-miR-548ar-5p, hsa-miR-548as-5p, hsa-miR-548au-3p, hsa-miR-548au-5p, hsa-miR-548av-3p, hsa-miR-548av-5p, hsa-miR-548aw, hsa-miR-548ay-5p, hsa-miR-548az-5p, hsa-miR-548b-5p, hsa-miR-548bb-5p, hsa-miR-548c-3p, hsa-miR-548c-5p, hsa-miR-548d-5p, hsa-miR-548f-5p, hsa-miR-548g-3p, hsa-miR-548g-5p, hsa-miR-548h-5p, hsa-miR-548i, hsa-miR-548j-5p, hsa-miR-548k, hsa-miR-548l,
hsa-miR-548o-3p, hsa-miR-548o-5p, hsa-miR-548p, hsa-miR-548t-5p, hsa-miR-548w, hsa-miR-548x-5p, hsa-miR-548y, hsa-miR-551b-5p, hsa-miR-5582-3p, hsa-miR-5585-3p, hsa-miR-559, hsa-miR-5680, hsa-miR-5681b, hsa-miR-5690, hsa-miR-5701, hsa-miR-5702, hsa-miR-574-3p, hsa-miR-574-5p, hsa-miR-590-5p, hsa-miR-591, hsa-miR-606, hsa-miR-6072, hsa-miR-6086, hsa-miR-616-3p, hsa-miR-616-5p,
hsa-miR-624-3p, hsa-miR-627-3p, hsa-miR-629-3p, hsa-miR-631, hsa-miR-633, hsa-miR-642a-5p, hsa-miR-648, hsa-miR-6501-5p, hsa-miR-6502-3p, hsa-miR-652-3p, hsa-miR-653-5p, hsa-miR-655-5p, hsa-miR-657, hsa-miR-665, hsa-miR-670-3p, hsa-miR-6715a-3p, hsa-miR-6715b-3p, hsa-miR-6721-5p, hsa-miR-6731-3p, hsa-miR-6744-3p, hsa-miR-675-3p, hsa-miR-6760-5p, hsa-miR-6764-3p, hsa-miR-6766-3p, hsa-miR-6779-5p,
hsa-miR-6780a-5p, hsa-miR-6785-5p, hsa-miR-6788-5p, hsa-miR-6799-5p, hsa-miR-6808-5p, hsa-miR-6824-3p, hsa-miR-6830-3p, hsa-miR-6847-5p, hsa-miR-6857-5p, hsa-miR-6867-5p, hsa-miR-6869-5p, hsa-miR-6878-5p, hsa-miR-6881-3p, hsa-miR-6883-5p, hsa-miR-6884-5p, hsa-miR-6889-3p, hsa-miR-6891-3p, hsa-miR-6892-3p, hsa-miR-6893-5p, hsa-miR-708-5p, hsa-miR-7106-5p, hsa-miR-7152-5p, hsa-miR-7160-5p, hsa-miR-760, hsa-miR-7856-5p,
hsa-miR-8052, hsa-miR-8054, hsa-miR-8055, hsa-miR-8062, hsa-miR-8076, hsa-miR-8485, hsa-miR-877-3p, hsa-miR-887-5p, hsa-miR-888-5p, hsa-miR-890, hsa-miR-892c-5p, hsa-miR-92a-3p, hsa-miR-92b-3p, hsa-miR-93-5p, hsa-miR-933, hsa-miR-937-5p, hsa-miR-940, hsa-miR-944, hsa-miR-98-3p, hsa-miR-98-5p
